microRNA set: negative regulation of cell activation
Species: Homo sapiens
Database: miEAA, miRPathDB GO Biological process mature

microRNAs (5):
hsa-miR-1179 hsa-miR-148b-3p hsa-miR-153-3p hsa-miR-21-5p hsa-miR-29b-3p
